Organism: Homo sapiens
Source: Enrichr library ChEA 2022
Set type: target genes near binding peaks of a transcription factor in ChIP experiments
Resource: https://maayanlab.cloud/chea3/

Genes (1238):
AAGAB, AAK1, AAR2, ABCB9, ABCC5, ABCG1, ABHD12, ABHD2, ABL2, ABLIM1, ABR, ABT1, ACADVL, ACAP3, ACOD1, ACOT11, ACOT13, ACOT9, ACSL1, ACTG2, ACTN1, ACTR3, ACVR1, ADAM19, ADAM8,
ADAMTS17, ADAMTS8, ADAP1, ADAT2, ADGRF2P, ADGRG1, ADGRL2, ADGRV1, ADM, ADORA3, ADRM1, AFAP1L2, AFF1, AGO2, AGTPBP1, AHCY, AHCYL1, AHNAK2, AJUBA, AKT3, ALCAM, ALDH18A1, ALDH3B1, ALDOA, ALG10,
ALOXE3, ALS2, AMACR, AMIGO2, AMOTL1, AMPD2, AMPD3, ANAPC10, ANAPC16, ANAPC2, ANGPTL4, ANK1, ANK2, ANKRD1, ANKRD11, ANKRD17, ANKRD22, ANKRD28, ANKRD33, ANKRD40, ANKRD52, ANKS6, ANTXR2, ANXA1, AOX1,
AP1M1, AP2M1, AP2S1, AP3B1, AP3M2, AP3S2, APOBEC3B, APOBEC3C, APP, AQP3, ARAP1, ARF4, ARF6, ARHGAP22, ARHGAP24, ARHGEF1, ARHGEF2, ARHGEF6, ARID1A, ARID5B, ARIH1, ARL14, ARMH3, ARPC3, ARRDC1,
ARSB, ASAP1, ASB1, ASB2, ASB5, ASH2L, ASXL1, ATG5, ATL2, ATP6V0A1, ATP6V0D2, ATP6V1D, ATP8B3, ATPAF2, ATR, ATXN1, ATXN7L2, AZIN1, B3GALNT2, B3GALT5, BAIAP2, BAZ2A, BBC3, BCAR3, BCL2A1,
BCL6, BCL9L, BCR, BEND7, BEST3, BFSP1, BGLAP, BHLHE41, BIRC2, BIRC5, BLMH, BMERB1, BNC1, BRINP2, C3AR1, CA13, CABLES2, CACNA1C, CACNA2D4, CACUL1, CADPS, CALCOCO2, CALD1, CALHM3, CALHM5,
CALU, CAMKK1, CAMTA1, CAPG, CAPN2, CAPNS1, CAPS2, CARD10, CARS1, CASC3, CASP1, CASP4, CASP8, CAST, CATSPERG, CAV1, CAVIN3, CBR3, CCAR2, CCDC12, CCDC159, CCDC174, CCDC190, CCDC63, CCDC70,
CCDC85B, CCDC86, CCDC9B, CCL24, CCN2, CCN5, CCRL2, CD14, CD151, CD2BP2, CD34, CD44, CD55, CD59, CD68, CDC73, CDHR4, CDK14, CELF1, CENPU, CEP135, CEP164, CGB5, CGB8, CHMP4B,
CHP1, CHRNA9, CHST11, CIT, CIZ1, CLCF1, CLCN6, CLDN12, CLDN16, CLK1, CLK3, CLK4, CLPB, CLTC, CLU, CLUH, CMIP, CNN3, CNNM4, CNTN1, CNTROB, COASY, COG5, COL12A1, COL16A1,
COL19A1, COL28A1, COL7A1, COL8A1, COMMD4, COPS4, COPS7B, COQ10B, COQ8B, CORO1C, COTL1, CP, CPA4, CPSF1, CRABP2, CRB1, CRBN, CREB5, CREBZF, CRK, CRLF3, CRYL1, CSF2, CSNK1G3, CSTF1,
CTC1, CTHRC1, CTNNB1, CTTNBP2NL, CUEDC1, CXCL8, CYBA, CYFIP1, CYP11A1, CYP2R1, CYTH2, DAGLA, DAW1, DBN1, DCAF1, DCLK1, DCP1A, DCTN1, DDAH1, DDI2, DDIT3, DDIT4, DDX17, DDX19A, DDX20,
DDX60L, DEDD, DEFB135, DENND2B, DENND3, DENND4A, DENR, DGKD, DGKG, DHRS13, DHRS3, DHRS9, DHTKD1, DHX30, DIRAS1, DIS3L, DISC1, DLC1, DLX4, DMAP1, DNAJB6, DNAJC11, DNASE1L1, DNER, DNMT3B,
DNTTIP1, DOCK10, DOCK4, DOCK5, DOCK9, DPH6, DPP9, DRAP1, DST, DSTYK, DTNA, DUSP1, DUSP14, DUSP3, DUSP6, DYNLRB1, DYRK3, E2F7, ECD, ECH1, ECM1, ECPAS, ECSIT, EEF1A1, EFCAB5,
EGFR, EHD1, EIF1AD, EIF2AK4, EIF2B1, EIF2B5, EIF3J, EIF4E, EIF4G1, EIF4H, EIF5, EIF5A2, EIPR1, ELF1, ELL2, ELP5, EMG1, EML1, EML2, EML6, EMP1, ENC1, ENKUR, ENO1, ENO3,
ENPP3, EPB41, EPB41L1, EPC2, EPS15L1, EPS8, EPS8L1, EPS8L2, ERBB2, ERBB3, ERCC1, ERCC5, ERGIC1, ERLIN1, ERRFI1, ESCO1, ESRRA, ESYT2, ETS1, EXD3, EXOC2, EXOSC8, EYA1, F11R, F13A1,
F2RL1, F3, FAAP100, FAAP20, FAF2, FAM107B, FAM111B, FAM131A, FAM133B, FAM174C, FAM186A, FAM43A, FAN1, FANCI, FASTK, FBXO22, FBXO38, FBXO5, FCRLA, FCRLB, FGF1, FGF9, FGFR1, FHAD1, FKBP14,
FKBP15, FLNC, FLRT2, FLT1, FMNL1, FNBP1, FNTB, FOSL2, FTL, FXYD2, FYCO1, FZD1, G0S2, GABARAP, GABARAPL1, GABPB1, GADD45A, GADD45B, GAK, GALE, GALNT9, GANAB, GAPDH, GAS6, GBE1,
GBP2, GCLM, GDF9, GDPD4, GDPD5, GEM, GEMIN7, GFAP, GIPR, GLCE, GLIPR1, GLIS1, GLO1, GLOD4, GLRX, GNAI1, GNAI2, GNAL, GNG5, GPAA1, GPAT3, GPC1, GPN1, GPR137, GPR20,
GPR3, GPR39, GPX1, GPX4, GRIK4, GRSF1, GSE1, GSN, GSPT1, GSTP1, GTF2B, GTF3A, GTF3C3, GTPBP4, GUSB, GZF1, H1-4, H3-3B, H4C8, H6PD, HAUS8, HDAC7, HDAC9, HEG1, HELZ,
HELZ2, HEXB, HGS, HHATL, HIBADH, HIVEP3, HMGA1, HMOX2, HNMT, HNRNPA1L2, HNRNPA2B1, HNRNPD, HNRNPH1, HNRNPH3, HOMER1, HOMER3, HPD, HRCT1, HRH1, HSP90AA1, HSP90AB1, HSPA12A, HSPA2, HSPA5, HSPBAP1,
IBTK, ID1, IFFO1, IFRD1, IGF2BP2, IGF2BP3, IGSF9B, IKBKG, IL11, IL15RA, IL1B, IL20RB, IL6, IL6R, INF2, INO80C, INSIG1, INSL4, INTS10, IPCEF1, IPO4, IPO5, IPPK, IQCN, IQGAP2,
IRF2BP2, IRS1, ISG20, ITGA2, ITGA5, ITGAE, ITGB1, ITGBL1, ITIH4, ITPRIP, JADE2, JMJD1C, JUN, JUNB, KANK1, KANSL3, KBTBD6, KBTBD7, KBTBD8, KCNE1, KCNH4, KCNMA1, KCNN4, KCTD11, KCTD20,
KDM2A, KEAP1, KHNYN, KIAA1217, KIAA1755, KIF14, KIF15, KIF20B, KIF21A, KIF21B, KIFC3, KLC1, KLF10, KLF13, KLF17, KLHL3, KLHL4, KLHL40, KLHL41, KLRC3, KPNA4, KRT15, KRT16, KRT19, KRT8,
KRT80, KRT86, KRTAP2-1, KRTAP2-3, KRTAP2-4, KRTAP20-4, KRTAP21-3, KRTAP4-6, KRTAP4-9, LAMB3, LAMC1, LARP4B, LBX2, LDLR, LEKR1, LEMD2, LFNG, LIMA1, LMBR1L, LMNA, LMNTD1, LNPEP, LNX1, LNX2, LOXL1,
LOXL4, LPAR2, LPIN1, LRP1, LRRC15, LRRC20, LRRC59, LRRC8A, LSP1, LTBP1, LTBP3, LTO1, LYPD1, LYPLA2, LZTFL1, MACF1, MAFF, MAFK, MAGEB2, MAGI1, MAMLD1, MAN2C1, MAP1B, MAP1LC3C, MAP2K3,
MAP3K7CL, MAP4, MAP4K5, MARCHF4, MAST2, MATR3, MBNL1, MBNL2, MBOAT7, MCAM, MCCC2, MCL1, MCOLN1, MCTP1, MED15, MED17, MED24, MELTF, MFSD12, MGAT5B, MGLL, MICAL2, MICALL1, MICALL2, MIDN,
MIPEP, MITF, MKNK2, MLEC, MLKL, MLXIP, MMP1, MMP10, MMP19, MNAT1, MPG, MPP3, MPP4, MPRIP, MRPL1, MRPL38, MRPL46, MRPS16, MRPS24, MRPS31, MSANTD2, MSANTD3, MSANTD4, MSN, MT1A,
MTG2, MTHFD2L, MTIF2, MTMR4, MTOR, MUC2, MXD3, MYBPH, MYCT1, MYEF2, MYH9, MYL10, MYL6B, MYO1C, MYO5B, MYOF, MYT1, NAA16, NAA40, NAF1, NANP, NAXD, NBEAL2, NBPF15, NCEH1,
NCOA3, NCOA4, NCOR2, NDST1, NDUFS3, NDUFS7, NDUFV3, NEU3, NEURL1, NFATC2, NFE2L2, NFX1, NGEF, NGRN, NHLRC1, NIBAN2, NME1, NMNAT2, NOCT, NOL4L, NOLC1, NOXA1, NPTN, NR1D1, NR2F2,
NT5DC3, NTRK3, NUAK1, NUDT3, NUMA1, NUMB, NUP153, NUP210, OAF, ODAPH, OPA1, OSBPL2, OSBPL7, OSBPL9, OSMR, OTOGL, OXCT1, P3H4, P4HTM, PACSIN2, PADI1, PAIP2, PALLD, PAM, PAPPA,
PARK7, PARL, PARP14, PARP2, PARP4, PCCA, PCNX2, PCSK5, PCYT2, PDCD1, PDCD1LG2, PDCD6IP, PDE12, PDE2A, PDE4A, PDE4D, PDE8A, PDGFA, PDIK1L, PDXK, PEX14, PFDN4, PFKP, PFN1, PGAP3,
PGM2L1, PHF12, PHLDA2, PHRF1, PI4K2A, PIGL, PIGT, PIM1, PITPNM1, PITPNM3, PKM, PKP3, PLAU, PLCD1, PLCE1, PLCXD2, PLEC, PLEKHA2, PLEKHA7, PLEKHG3, PLEKHG4, PLEKHG5, PLEKHM1, PLGRKT, PLK3,
PLOD2, PLS3, PLXNA2, PLXNA4, PLXNB2, PLXND1, PNKD, PNKP, PNPLA6, POC5, POGLUT3, POLA2, POLD4, POLR1E, POLR2M, POMT2, PPARG, PPCDC, PPIP5K2, PPP1CC, PPP1R12C, PPP1R14B, PPP1R9B, PPP2CB, PPP2R5B,
PPP6R1, PPTC7, PRC1, PRCD, PRDM10, PRDX3, PRG2, PRKAG2, PRMT9, PROM2, PRPSAP1, PRR12, PSAP, PSMB11, PSMD14, PSMD2, PTK6, PTP4A2, PTPA, PTPN1, PTPN21, PTPN22, PTPN23, PTPRE, PTPRM,
PTX3, PURB, PWWP2A, PXK, PXT1, PYROXD2, QTGAL, RAB11FIP3, RAB11FIP5, RAB13, RAB30, RAB34, RAB5B, RAB5IF, RAB8A, RALB, RALY, RANBP1, RANBP2, RAP1A, RAPGEF3, RASA2, RASSF4, RBM12, RBM25,
RBM27, RBM39, RBMS2, RBMXL1, RBPJ, RCAN1, RCCD1, RCOR1, RELA, RERE, RESF1, REXO1, REXO2, RFFL, RGS3, RGS4, RGS6, RGS7, RHBDF1, RHCG, RHEB, RHOF, RHOQ, RILP, RIN1,
RIN2, RIN3, RNFT2, RNPS1, RO60, ROBO4, RP1L1, RPAP3, RPH3AL, RPL10, RPL11, RPL27, RPL27A, RPL29, RPL37, RPL38, RPS29, RPS6KA4, RRAS, RRAS2, RTN4, RUNX1, RUNX3, RXFP3, S100A10,
S100A16, S100A2, S100A3, S100A6, S100PBP, S1PR4, SACK1G, SAMD7, SATB2, SBK3, SBNO2, SCAF1, SCAI, SCAND1, SCFD1, SCN4A, SCN5A, SCOC, SCRN1, SDSL, SEC13, SEC24A, SELENOH, SEMA3B, SEPTIN9,
SERINC3, SERINC5, SERPINH1, SERTAD1, SESN2, SEZ6, SF3A2, SF3A3, SFN, SFR1, SFT2D3, SFTPB, SFXN3, SGMS1, SGMS2, SH3BP4, SH3D19, SH3GL1, SH3RF2, SH3TC2, SHC3, SHTN1, SIK3, SIN3B, SIRAL1,
SLC12A6, SLC14A2, SLC16A5, SLC1A5, SLC22A4, SLC25A10, SLC25A22, SLC25A28, SLC25A45, SLC26A6, SLC26A8, SLC30A5, SLC35B1, SLC35E4, SLC36A4, SLC37A2, SLC39A1, SLC39A10, SLC3A2, SLC44A1, SLC46A3, SLC4A4, SLC67A1, SLC7A2, SLC7A5,
SLC9A8, SLCO4A1, SLFN12, SLMAP, SLTM, SMAD3, SMAD6, SMG9, SMIM14, SMTN, SNAP29, SNRNP35, SNRPA1, SNRPD1, SNUPN, SNX14, SOAT1, SOCS2, SORBS2, SOX15, SP140L, SP6, SPAAR, SPAG9, SPATA12,
SPHK1, SPHK2, SPIDR, SPINK13, SPNS2, SPRED2, SPRED3, SPRY1, SPSB2, SPTBN5, SPTLC3, SQSTM1, SRI, SRPX2, SRRM1, SRSF10, SS18L1, SSBP3, SSC5D, SSX2IP, ST3GAL6, ST8SIA1, STAG1, STAT4, STAT5B,
STAT6, STK40, STMN1, STOML1, STX16, STX3, SULT6B1, SUMF2, SUN1, SUN2, SUSD1, SVIL, SYAP1, SYNE2, SYNJ2, SYNPO, SYNRG, SYTL2, SYTL3, TACC2, TACO1, TAF5, TAGLN2, TANGO6, TAOK3,
TAX1BP3, TBC1D1, TBC1D17, TBC1D22A, TBC1D9, TBL1X, TBL3, TCAIM, TCEA1, TCEA2, TCEA3, TCIRG1, TDP1, TECTB, TEDC1, TFAP2A, TFEB, TFF1, TFG, TFRC, TGFBR2, TGIF1, THBD, THBS1, THOC6,
TIGD1, TIMM29, TIMP2, TINAGL1, TIPRL, TK2, TLE3, TLN2, TLR4, TLR6, TM4SF1, TM4SF19, TM9SF3, TMC1, TMEM132A, TMEM154, TMEM156, TMEM160, TMEM167B, TMEM179B, TMEM18, TMEM184A, TMEM200B, TMEM245, TMEM9B,
TMOD3, TMPRSS11D, TNC, TNFAIP3, TNFRSF12A, TNFRSF1A, TNFRSF21, TNIK, TNIP1, TNK2, TNNI3, TNPO1, TOB2, TOR4A, TPM4, TRAM2, TRAPPC3, TRIB1, TRIM16, TRIM25, TRIM34, TRIM38, TRIM52, TRIM6, TRIM65,
TRIM9, TRIOBP, TRIP6, TRMO, TRPC4AP, TSLIG3B, TSLIG3C, TSPAN10, TSPAN4, TSPAN5, TSSC4, TTC3, TTC39A, TUBA1C, TUBB3, TUBB6, TXK, TXNRD2, UBA3, UBALD1, UBALD2, UBASH3B, UBC, UBE2E3, UBE2Q1,
UBE2R2, UBR4, UBXN6, UCKL1, UCN2, UGDH, UNC13D, UPP1, UQCC1, URM1, USP36, VAC14, VASP, VGLL4, VIM, VIRMA, VPS33A, VPS41, VPS51, VPS9D1, VWA5B2, WASF2, WDR36, WDR37, WDR45,
WDR59, WDR74, WDR81, WRAP53, WSB2, XK, YAP1, ZBP1, ZBTB45, ZBTB47, ZC3H12A, ZC3H4, ZCCHC4, ZEB1, ZFP69B, ZKSCAN1, ZMIZ1, ZNF169, ZNF174, ZNF217, ZNF219, ZNF274, ZNF3, ZNF335, ZNF33A,
ZNF34, ZNF362, ZNF410, ZNF546, ZNF608, ZNF668, ZNF674, ZNF76, ZNF770, ZNF804A, ZNF839, ZSCAN31, ZSWIM7

Set: FOSL1 28411283 ChIP-Seq MDA231-LM2-4175 Human BreastCancer
Study: PMID:28411283
